Compound: CHEMBL394790
Species: Homo sapiens
Database: DSigDB
Evidence: kinase inhibitor profiling, Roche panel

Targets (4):
- AURKB (aurora kinase B): Ki 12.5893 nM
- FLT1 (fms related receptor tyrosine kinase 1): Ki 5.01187 nM
- FLT3 (fms related receptor tyrosine kinase 3): Ki 1.99526 nM
- KDR (kinase insert domain receptor): Ki 7.94328 nM
